Organism: Drosophila melanogaster
Source: Gene Ontology annotations
Aspect: cellular component
Evidence codes: IEA electronic annotation

Genes annotated directly (1):
- mad2 (mad2): part of, IEA

GO term: mitotic spindle assembly checkpoint MAD1-MAD2 complex
A protein complex involved in the assembly of the mitotic checkpoint complex that in turn inhibits the anaphase promoting complex/cyclosome (APC/C). The MAD1 dimer recruits the open form of MAD2 (O-MAD2) turning it into the closed form (C-MAD2) upon binding. C-MAD2 inhibits CDC20, a member of the APC/C, upon release from the MAD1-MAD2 complex.
Identifier: GO:1990728
Synonyms: MAD1-MAD2 complex
Parent terms: is a protein-containing complex; part of cytoplasm
